GO term: positive regulation of the force of heart contraction
Species: Canis lupus familiaris
Database: Gene Ontology annotations
Description: Any process that increases the force of heart muscle contraction.
Identifier: GO:0098735
Parent terms: is a regulation of the force of heart contraction
Aspect: biological process
Evidence codes: IEA electronic annotation

Genes annotated directly: involved in, IEA (5):
NOS1, MYL2, RYR2, SLC8A1, SLC9A1
